Kinase: EIF2AK3 (eukaryotic translation initiation factor 2 alpha kinase 3)
Organism: Homo sapiens
Source: KEA3, prePPI library
Content: binding partners predicted by PrePPI

Interacting proteins (1134):
AASDH ABI1 ABL1 ABL2 ACAP2 ACHE ACTN2 ACVR1 ACVR1B ACVR1C ACVR2A ACVR2B ADA ADD1 ADD2 ADNP ADORA1 ADRA1A ADRB2 ADRB3 AFG3L2 AGAP1 AGAP5 AGO1 AGO2
AGO3 AGO4 AGR2 AGTR1 AHSG AIDA AKT1 AKT2 AKTIP ALDH1A2 ALK ALMS1 ALOX15 ALOX5AP AMBN AMELX AMFR AMIGO1 ANAPC4 ANG ANKH ANXA2 ANXA7 APAF1 APC
APOA1 APOA4 APOA5 APP AR ARFIP1 ARHGAP17 ARHGEF2 ARPP19 ARRB2 ASAP1 ASPN ATF1 ATF4 ATF6 ATG10 ATG16L1 ATL1 ATL2 ATL3 ATM ATN1 ATP1A1 ATP1B1 ATP2A1
ATP2A2 ATP7A ATP7B ATR ATXN1 AURKA AVP B2M B4GALT1 BAG3 BAG5 BARX2 BBS2 BBS7 BCAR1 BCAT2 BCL10 BCL2 BCL2L1 BCL2L11 BCL2L13 BCL6 BCOR BHLHA15 BIRC2
BLOC1S6 BMP1 BMP2 BMP3 BMP4 BMP6 BMP7 BMPR1A BMPR1B BMPR2 BMX BNIP1 BOLL BPNT2 BRAF BRCA1 BRCA2 BRD4 BRF1 BRWD1 BTK BTRC BUB1B BUB3 CAB39
CAB39L CACNA1S CAD CALD1 CALR CAMK2A CAMK2B CAMK2D CAMK2G CAMKK1 CAMKK2 CAMP CANX CARD11 CARD8 CASP3 CASP8 CASP8AP2 CASP9 CASR CAV1 CAV2 CBL CCDC47 CCDC88C
CCKAR CCNA1 CCNA2 CCNB1 CCND1 CCND2 CCNE1 CCNG1 CCNG2 CCNT2 CCNYL1 CD14 CD276 CD38 CD4 CD80 CD83 CD8A CD8B CD9 CDC16 CDC20 CDC27 CDH1 CDH2
CDK1 CDK12 CDK13 CDK17 CDK2 CDK4 CDK5 CDK5R1 CDK5RAP2 CDK6 CDK7 CDK8 CDK9 CDKL1 CDKL5 CDKN2A CDKN2D CDO1 CEBPA CEBPB CEBPG CEP57 CERT1 CFLAR CGA
CHAC1 CHD7 CHEK1 CHEK2 CHRFAM7A CHRM2 CHRNA1 CHRNA3 CHRNA4 CHRNA9 CHRNB2 CHRNB4 CHST11 CHUK CILP CLDN1 CLDN11 CLK1 CLK3 CLK4 CLU CNR2 COG3 COL11A2 COL9A1
COPA COPB1 COPS5 CPEB1 CPEB2 CREB1 CREB3L2 CREBBP CREBZF CRK CRKL CSNK1A1 CSNK1E CSNK1G2 CSNK2A1 CSNK2A2 CSNK2A3 CSNK2B CST3 CTBP1 CTIF CTNNB1 CTNNBIP1 CTR9 CUL3
CUL5 CXADR CXCL8 CXCR4 CYLD CYTL1 DAP DAZL DDIT3 DDX1 DENR DERL1 DERL2 DERL3 DHH DHX9 DICER1 DIPK2A DISP1 DLG4 DLGAP1 DMPK DNAJA1 DNAJA3 DNAJB1
DNAJB2 DNAJB4 DNAJB6 DNAJB9 DNAJC1 DNAJC3 DND1 DOCK7 DOP1B DRD2 DRD5 DUSP10 DYRK1A ECT2 EDA EDEM1 EDEM2 EDEM3 EDN1 EDN2 EED EEF1B2 EEF1D EEF2 EGF
EGFR EGR2 EIF1 EIF1AD EIF1B EIF2A EIF2AK1 EIF2AK2 EIF2AK3 EIF2AK4 EIF2B1 EIF2B2 EIF2B3 EIF2B4 EIF2B5 EIF2D EIF2S1 EIF2S2 EIF2S3 EIF3A EIF3B EIF3C EIF3D EIF3E EIF3F
EIF3H EIF3I EIF3J EIF3K EIF3M EIF4A2 EIF4A3 EIF4B EIF4E EIF4EBP1 EIF4EBP2 EIF4G1 EIF4G2 EIF4G3 EIF4H EIF5 EIF5B ELAVL1 ELF3 ENAM EP300 EPB41 EPB41L5 EPHA2 EPHA3
EPHA4 EPHA8 EPHB2 EPRS1 ERBB2 ERBB3 ERBB4 ERN1 ERN2 ERO1A ERP44 ERRFI1 ESR1 ESR2 ETS1 EVC EXOC1 EXOC3L1 EXOC8 EZR FABP1 FAF2 FBXO6 FEM1B FEM1C
FER FES FGF10 FGF18 FGF2 FGF23 FGF4 FGFR1 FGFR2 FICD FKBP1A FLI1 FLT1 FLT3 FMR1 FN1 FNDC3B FOS FOXA2 FOXK1 FOXK2 FOXO3 FRMD7 FRMPD4 FRS2
FXR1 FYN FZR1 GABBR1 GAK GAL3ST1 GATA6 GCH1 GCN1 GDF11 GDF5 GFPT1 GH1 GHR GHRH GHRHR GHSR GIGYF1 GIPR GIT1 GJD2 GLRA1 GLT8D2 GMIP GNA11
GNA12 GNA13 GNAI2 GNAI3 GNAL GNAO1 GNAQ GNAS GNAT1 GNB1 GNB4 GNPAT GOPC GPAT4 GPNMB GPRC6A GRB10 GRB2 GRB7 GRIK3 GRIN1 GRIN2B GRK1 GRK2 GRK5
GRK6 GRM1 GSK3B GSPT1 GTF2B GTPBP4 HCRT HDAC1 HDAC2 HDAC4 HDAC5 HDAC6 HECTD1 HERPUD1 HERPUD2 HES1 HEXB HFE HHEX HIF1A HIP1 HIPK2 HK2 HLA-C HLA-DRA
HLA-E HMGB1 HMGB2 HNF1A HNF1B HNF4A HNRNPD HNRNPR HOMER1 HOXA11 HOXD11 HOXD3 HSF1 HSP90AA1 HSP90AB1 HSP90B1 HSPA1L HSPA2 HSPA4 HSPA4L HSPA5 HSPA8 HSPB1 HSPD1 HSPH1
HTR1B HTR2A HTT IBTK ICAM1 IDE IFNAR1 IFNG IFT57 IGF1 IGF1R IGF2BP1 IGF2BP2 IGF2BP3 IGFBP2 IGFBP5 IGFBP7 IHH IKBKB IKBKE IKBKG IL6 IL6R IL6ST ILK
INPP5D INPPL1 INSIG1 INSIG2 INSM1 INSR INSRR INTS2 INVS IRAK1 IRAK2 IRAK3 IRF4 IRF6 IRS1 IRS2 ITGA2 ITGA4 ITGA6 ITGAV ITGB2 ITGB3 ITK ITPR3 JAK1
JAK2 JARID2 JMY JUN KALRN KCNQ4 KDM1A KIN KISS1R KIT KLF10 KLK6 KLK8 KRAS L1CAM LACRT LAMTOR5 LAT LAT2 LATS1 LATS2 LBP LCK LCP2 LDLRAP1
LEMD3 LGI4 LIF LIG4 LIMK1 LMAN1 LMCD1 LMNA LMTK1 LMTK2 LMTK3 LNPK LNX1 LNX2 LRPAP1 LRRK2 LTC4S LYN LYST MAGOH MAL MALT1 MAP2K1 MAP3K1 MAP3K10
MAP3K11 MAP3K12 MAP3K13 MAP3K14 MAP3K2 MAP3K21 MAP3K3 MAP3K5 MAP3K7 MAP3K8 MAP3K9 MAP4K3 MAP4K5 MAPK1 MAPK11 MAPK12 MAPK13 MAPK14 MAPK15 MAPK3 MAPK6 MAPK7 MAPK8 MAPK8IP3 MAPK9
MAPKAPK2 MAPKAPK3 MAPKAPK5 MARK2 MARK3 MASP1 MASTL MBP MCTP1 MCTP2 MDM2 MED1 MEF2D MEN1 MERTK MET MEX3B MEX3C MGP MIB1 MIER1 MINPP1 MKNK1 MKNK2 MMP20
MNX1 MRE11 MSH6 MSN MSX1 MTCH1 MTDH MTIF2 MTIF3 MTOR MTPN MYC MYLIP MYLK2 MYO3A MYRF NAB1 NAB2 NBN NBR1 NCAM1 NCBP1 NCBP2 NCK1 NCK2
NCOA3 NCOR2 NDEL1 NECTIN1 NEDD4 NEDD4L NEK2 NEK6 NEURL1 NEUROD1 NF1 NFASC NFE2L2 NFKB1 NFKBIA NFKBID NGDN NIBAN1 NIPBL NKX2-2 NKX3-1 NKX3-2 NKX6-1 NLK NME1
NMUR1 NMUR2 NOG NOS1 NOS3 NOTCH1 NOTCH4 NPM1 NPPC NPR1 NPY5R NR0B1 NR0B2 NR1H2 NR1H3 NR3C1 NR4A1 NR5A1 NRDC NRG1 NTF3 NTRK3 NUDT4 OGA OGFOD3
OGT OLIG2 ONECUT1 ONECUT2 OPRM1 OS9 OSTF1 OXSR1 OXT P2RX2 P2RX3 P2RX4 P2RX5 P2RX7 PA2G4 PABPC1 PABPC4 PAFAH1B1 PAFAH1B2 PAIP1 PAIP2 PAIP2B PAK1 PAK2 PAK4
PAK6 PARP1 PAX1 PAX7 PBX1 PCM1 PDE3B PDE4C PDGFRA PDGFRB PDIK1L PDK1 PDK3 PDP1 PDPK1 PDX1 PELI1 PEX14 PEX5 PEX7 PFKP PGR PHB2 PHIP PHKG2
PIAS2 PIK3C2A PIK3CA PIK3R1 PIK3R3 PIK3R4 PIM1 PIM2 PKD1 PKDCC PLA2G4A PLA2G4B PLCE1 PLCG2 PLEK PLEKHA1 PLK5 PLLP PLS3 PLXND1 PMAIP1 PMCH PML PMP22 PNPLA8
POC1B POLDIP3 POMK PON1 POU3F1 POU3F2 PPARD PPARG PPARGC1A PPM1A PPP1R15A PPP1R15B PPP1R2 PPP2CA PPP2R1A PRDX2 PRG3 PRKAA1 PRKAA2 PRKAB1 PRKAB2 PRKACA PRKACB PRKACG PRKAG1
PRKAG2 PRKAR1B PRKAR2A PRKCA PRKCB PRKCD PRKCE PRKCG PRKCI PRKCQ PRKCZ PRKD3 PRKDC PRKRA PRL PRLR PRMT7 PROP1 PROX1 PROZ PRP4K PRPF19 PRPF4 PRRX2 PRX
PSEN1 PSMA3 PSMD1 PSMD2 PSMD4 PTEN PTF1A PTGDR2 PTHLH PTK2 PTK2B PTN PTPN1 PTPN11 PTPN2 PTPRC PUM1 PXK QKI RAB14 RAB27A RAB3GAP1 RAB5A RAB8B RAD23B
RAD50 RAF1 RAPH1 RARA RASA1 RB1 RBBP4 RBL1 RBL2 RBM3 RCAN1 RCAN2 RCAN3 RELA RET RFX3 RFX6 RGN RGS1 RGS2 RGS9 RHBDL3 RHOA RICTOR RIPK1
RIPK2 RNF10 RNF31 RNF5 ROCK1 ROR2 RPL13 RPL17 RPL5 RPS17 RPS3 RPS3A RPS4X RPS5 RPS6KA3 RPS6KA5 RPS6KA6 RPS6KB1 RPS6KB2 RPS6KC1 RTN4 RXRA RYK SALL1 SBF2
SCAMP5 SCAP SCN2A SCN8A SCRIB SCYL2 SELE SELENOS SENP1 SET SFN SFPQ SFRP2 SH2B2 SHC1 SHC3 SHH SIGIRR SIK2 SIK3 SIN3A SIRT1 SKI SKIL SLA2
SLC11A2 SLC15A4 SLC24A2 SLC30A4 SLC30A7 SLC6A3 SMAD1 SMAD2 SMAD3 SMAD4 SMAD7 SMARCA4 SMARCAD1 SMARCB1 SMARCC1 SMARCD3 SMURF1 SNCA SNIP1 SNX6 SOCS1 SOCS2 SOCS3 SOCS5 SOD1
SOS1 SOX2 SOX4 SOX9 SP1 SPAST SPP1 SQSTM1 SRC SREBF2 SRGN SRP14 SRP9 SRPK2 STAT1 STAT3 STAT5A STAT5B STK11 STK17B STK25 STK26 STK3 STK36 STK38
STK4 STRADA STRADB STUB1 STX12 STXBP1 STXBP5 SUCO SUMO1 SUZ12 SYK SYNCRIP SYNJ1 TAB2 TAF1 TAF8 TAOK2 TAOK3 TAP2 TARS1 TASOR2 TBK1 TBL3 TCF7L2 TCTN3
TEK TERF1 TERF2 TFAP2A TFAP4 TFG TFIP11 TGFB1 TGFB3 TGFBR1 TGFBR2 THRA TIA1 TICAM1 TICRR TLK1 TLR1 TLR2 TLR4 TLR6 TMEM216 TNF TNFSF11 TNIK TNKS
TNKS2 TNRC6A TP53 TP63 TP73 TPR TRAF1 TRAF2 TRAF4 TRAF5 TRAF6 TRAT1 TREML1 TRIB1 TRIB2 TRIB3 TRIM21 TRIM24 TRIM25 TRIM28 TRMT6 TRPM7 TSC1 TSC2 TSSK4
TTK TUFT1 TUT4 TWNK TWSG1 TXNDC11 UBD UBE2D1 UBE2J2 UBE2N UBE3A UBR5 UBXN4 UCN3 UHMK1 ULK1 USF2 USP16 USP7 VAPB VARS1 VAV1 VAV2 VAV3 VCP
VDR VEGFA VHL VRK1 VRK2 VTN WAS WDR20 WDR33 WDR48 WDR5 WDTC1 WFS1 WNT1 WNT10A WNT10B WNT2B WNT3A WNT4 WNT9A WT1 XDH XRCC5 XRCC6 YES1
YOD1 YWHAB YWHAE YWHAG YWHAH YWHAQ YWHAZ ZAP70 ZNF24
